# CCRF-CEM

Organism: Homo sapiens
Source: Harmonizome dataset COSMIC Cell Line Gene CNV Profiles
Set type: cell line
Association: gene-cell line associations by copy number variation of gene across cell lines
Measurement: copy number variation by microarray

Low copy number (17):
- TRBV7-8 (T cell receptor beta variable 7-8)
- TRB (T cell receptor beta locus)
- CDR3 (Cerebellar degeneration-related autoantigen-3)
- PSG10P (pregnancy specific beta-1-glycoprotein 10, pseudogene)
- PSG7 (pregnancy specific beta-1-glycoprotein 7)
- PSG3 (pregnancy specific beta-1-glycoprotein 3)
- PSG1 (pregnancy specific beta-1-glycoprotein 1)
- PSG11 (pregnancy specific beta-1-glycoprotein 11)
- LOC100289650
- MTRNR2L6 (MT-RNR2 like 6 (pseudogene))
- PRSS1 (serine protease 1)
- PSG6 (pregnancy specific beta-1-glycoprotein 6)
- TRA (T cell receptor alpha locus)
- TRGC2 (T cell receptor gamma constant 2)
- TRAC (T cell receptor alpha constant)
- TRDC (T cell receptor delta constant)
- TARP (TCR gamma alternate reading frame protein)
